Structure: maturing nephron
Species: Mus musculus
Database: Alliance of Genome Resources curated wild-type expression
Identifier: EMAPA:28485
Parent terms: part of renal cortex
Child terms with annotated genes: cortical renal tubule (630); maturing renal corpuscle (341)
Aspect: anatomical structure
Further genes annotated only to more specific terms: 692

Genes expressed here (146):
- Pdha1 (pyruvate dehydrogenase E1 alpha 1): (TS26, RNA in situ)
- Aadat (aminoadipate aminotransferase): (TS28, RNA in situ)
- Gja3 (gap junction protein, alpha 3): (TS26, RNA in situ)
- Ugt1a10 (UDP glycosyltransferase 1 family, polypeptide A10): (TS26, RNA in situ)
- Foxi1 (forkhead box I1): (TS23, RNA in situ)
- S100g (S100 calcium binding protein G): (TS28, RNA in situ)
- Slc26a4 (solute carrier family 26, member 4): (TS28, RNA in situ)
- Acaa1b (acetyl-Coenzyme A acyltransferase 1B): (TS23, RNA in situ)
- Spi1 (Spi-1 proto-oncogene): (TS23, RNA in situ)
- S1pr3 (sphingosine-1-phosphate receptor 3): (TS23, RNA in situ)
- Slc47a1 (solute carrier family 47, member 1): (TS28, RNA in situ)
- Clcnka (chloride channel, voltage-sensitive Ka): (TS28, RNA in situ)
- Ugt2b34 (UDP glucuronosyltransferase 2 family, polypeptide B34): (TS28, RNA in situ)
- Itgb5 (integrin beta 5): (TS22, RNA in situ) PMID:11936189
- Gpc3 (glypican 3): (TS23, RNA in situ)
- Ltbp3 (latent transforming growth factor beta binding protein 3): (TS24, RNA in situ) PMID:7730318
- Hnf1b (HNF1 homeobox B): (TS23, RNA in situ)
- Slc6a13 (solute carrier family 6 (neurotransmitter transporter, GABA), member 13): (TS23, RNA in situ)
- Prss8 (serine protease 8 (prostasin)): (TS28, RNA in situ)
- Cdh6 (cadherin 6): (TS23, RNA in situ)
- Clic5 (chloride intracellular channel 5): (TS23, RNA in situ)
- Bdh2 (3-hydroxybutyrate dehydrogenase, type 2): (TS23, RNA in situ)
- Stc2 (stanniocalcin 2): (TS23, RNA in situ)
- Ugt1a6b (UDP glucuronosyltransferase 1 family, polypeptide A6B): (TS26, RNA in situ)
- Clcnkb (chloride channel, voltage-sensitive Kb): (TS26, RNA in situ)
- Hipk2 (homeodomain interacting protein kinase 2): (TS26, RNA in situ)
- Tfap2b (transcription factor AP-2 beta): (TS23, RNA in situ)
- Tinag (tubulointerstitial nephritis antigen): (TS26, RNA in situ)
- Tmem176a (transmembrane protein 176A): (TS28, RNA in situ); (TS26, RNA in situ)
- Mt1 (metallothionein 1): (TS26, RNA in situ)
- Lrp2 (low density lipoprotein receptor-related protein 2): (TS25, immunohistochemistry); (TS22, immunohistochemistry); 2 more
- Sox18 (SRY (sex determining region Y)-box 18): (TS23, RNA in situ)
- Pamr1 (peptidase domain containing associated with muscle regeneration 1): (TS26, RNA in situ)
- Slc60a2a (solute carrier family 60 member 2A): (TS23, RNA in situ)
- Uqcrc1 (ubiquinol-cytochrome c reductase core protein 1): (TS28, RNA in situ)
- Susd3 (sushi domain containing 3): (TS23, RNA in situ)
- Rhpn1 (rhophilin, Rho GTPase binding protein 1): (TS23, RNA in situ)
- Mogat2 (monoacylglycerol O-acyltransferase 2): (TS23, RNA in situ)
- Aadac (arylacetamide deacetylase): (TS23, RNA in situ)
- Fbp2 (fructose bisphosphatase 2): (TS23, RNA in situ)
- Nkx3-1 (NK3 homeobox 1): (TS23, RNA in situ)
- Foxc2 (forkhead box C2): (TS27, RNA in situ) PMID:8325367
- Snrpa1 (small nuclear ribonucleoprotein polypeptide A'): (TS28, RNA in situ); (TS26, RNA in situ)
- Fhl2 (four and a half LIM domains 2): (TS23, RNA in situ)
- Edaradd (EDAR associated via death domain): (TS23, RNA in situ)
- Tcn2 (transcobalamin 2): (TS23, RNA in situ)
- Ca4 (carbonic anhydrase 4): (TS28, RNA in situ)
- Tgfb1i1 (transforming growth factor beta 1 induced transcript 1): (TS23, RNA in situ)
- Sema5a (sema domain, seven thrombospondin repeats (type 1 and type 1-like), transmembrane domain (TM) and short cytoplasmic domain, (semaphorin) 5A): (TS23, RNA in situ)
- Syne4 (spectrin repeat containing, nuclear envelope family member 4): (TS26, RNA in situ)
- Rgs5 (regulator of G-protein signaling 5): (TS23, RNA in situ)
- Umod (uromodulin): (TS23, RNA in situ)
- Slc3a1 (solute carrier family 3, member 1): (TS23, RNA in situ)
- Postn (periostin, osteoblast specific factor): (TS23, immunohistochemistry) PMID:21855915
- Myo15b (myosin XVB): (TS23, RNA in situ)
- Bcl6b (B cell CLL/lymphoma 6, member B): (TS23, RNA in situ)
- Clic6 (chloride intracellular channel 6): (TS23, RNA in situ)
- Serpina10 (serine (or cysteine) peptidase inhibitor, clade A (alpha-1 antiproteinase, antitrypsin), member 10): (TS23, RNA in situ)
- Esrra (estrogen related receptor, alpha): (TS23, RNA in situ)
- Gria4 (glutamate receptor, ionotropic, AMPA4 (alpha 4)): (TS23, RNA in situ)
- Ace (angiotensin I converting enzyme): (TS23, RNA in situ)
- Cgref1 (cell growth regulator with EF hand domain 1): (TS23, RNA in situ)
- Tdrd5 (tudor domain containing 5): (TS23, RNA in situ)
- Gpd1 (glycerol-3-phosphate dehydrogenase 1 (soluble)): (TS23, RNA in situ)
- Sparc (secreted acidic cysteine rich glycoprotein): (TS23, RNA in situ)
- Pter (phosphotriesterase related): (TS23, RNA in situ)
- Hoxa10 (homeobox A10): (TS23, RNA in situ)
- Egr1 (early growth response 1): (TS23, RNA in situ)
- Lix1l (Lix1-like): (TS23, RNA in situ)
- Gpx6 (glutathione peroxidase 6): (TS28, RNA in situ)
- Slc22a6 (solute carrier family 22 (organic anion transporter), member 6): (TS23, RNA in situ)
- Tesc (tescalcin): (TS23, RNA in situ)
- Rdh16f2 (RDH16 family member 2): (TS23, RNA in situ)
- Spp2 (secreted phosphoprotein 2): (TS23, RNA in situ)
- Slc6a20b (solute carrier family 6 (neurotransmitter transporter), member 20B): (TS23, RNA in situ)
- Gja1 (gap junction protein, alpha 1): (TS23, RNA in situ)
- Eps8 (EGFR pathway substrate 8): (TS26, RNA in situ)
- Sord (sorbitol dehydrogenase): (TS23, RNA in situ)
- Slc67a1 (solute carrier family 67 member 1): (TS26, RNA in situ)
- Baz2a (bromodomain adjacent to zinc finger domain, 2A): (TS23, RNA in situ)
- Gpsm3 (G-protein signalling modulator 3 (AGS3-like, C. elegans)): (TS23, RNA in situ)
- Ugt2b37 (UDP glucuronosyltransferase 2 family, polypeptide B37): (TS23, RNA in situ)
- Jag1 (jagged 1): (TS23, RNA in situ); (TS23, RNA in situ) PMID:18618131
- Slc22a12 (solute carrier family 22 (organic anion/cation transporter), member 12): (TS28, RNA in situ)
- Ptch1 (patched 1): (TS28, RNA in situ); (TS27, RNA in situ)
- Ano1 (anoctamin 1, calcium activated chloride channel): (TS23, RNA in situ)
- Irx1 (Iroquois homeobox 1): (TS23, RNA in situ)
- Foxd1 (forkhead box D1): (TS23, RNA in situ)
- Mxi1 (MAX interactor 1, dimerization protein): (TS23, RNA in situ)
- Prodh2 (proline dehydrogenase (oxidase) 2): (TS23, RNA in situ)
- Sox7 (SRY (sex determining region Y)-box 7): (TS23, RNA in situ)
- Cideb (cell death-inducing DNA fragmentation factor, alpha subunit-like effector B): (TS23, RNA in situ)
- Fbp1 (fructose bisphosphatase 1): (TS23, RNA in situ)
- Chrnb2 (cholinergic receptor nicotinic beta 2 subunit): (TS26, RNA in situ)
- Sim1 (single-minded family bHLH transcription factor 1): (TS26, RNA in situ)
- C1qtnf3 (C1q and tumor necrosis factor related protein 3): (TS23, RNA in situ)
- Stard4 (StAR related lipid transfer domain containing 4): (TS23, RNA in situ)
- Slc18a1 (solute carrier family 18 (vesicular monoamine), member 1): (TS23, RNA in situ)
- Tmt1b (thiol methyltransferase 1B): (TS23, RNA in situ)
- Papss2 (3'-phosphoadenosine 5'-phosphosulfate synthase 2): (TS23, RNA in situ)
- P3h2 (prolyl 3-hydroxylase 2): (TS26, RNA in situ)
- Cldn6 (claudin 6): (TS23, RNA in situ)
- Slc7a13 (solute carrier family 7, (cationic amino acid transporter, y+ system) member 13): (TS28, RNA in situ); (TS26, RNA in situ)
- Id2 (inhibitor of DNA binding 2): (TS23, RNA in situ)
- Gpi1 (glucose-6-phosphate isomerase 1): (TS28, RNA in situ)
- C2 (complement C2): (TS23, RNA in situ)
- Fabp3 (fatty acid binding protein 3, muscle and heart): (TS28, RNA in situ)
- Tcf21 (transcription factor 21): (TS23, RNA in situ); (TS22, RNA in situ) PMID:9733105
- Akr1c6 (aldo-keto reductase family 1, member C6): (TS28, RNA in situ)
- Hnf4a (hepatic nuclear factor 4, alpha): (TS23, RNA in situ)
- Pou3f3 (POU domain, class 3, transcription factor 3): (TS23, RNA in situ)
- Pax8 (paired box 8): (TS23, RNA in situ)
- Anpep (alanyl aminopeptidase, membrane): (TS28, RNA in situ)
- Pkd2 (polycystin 2, transient receptor potential cation channel): (TS24, immunohistochemistry) PMID:10409293
- Eral1 (Era like 12S mitochondrial rRNA chaperone 1): (TS23, RNA in situ)
- Cryl1 (crystallin, lambda 1): (TS23, RNA in situ); (TS25, RNA in situ)
- Hapln1 (hyaluronan and proteoglycan link protein 1): (TS23, RNA in situ)
- Slco2a1 (solute carrier organic anion transporter family, member 2a1): (TS23, RNA in situ)
- Lama1 (laminin, alpha 1): (TS26, RNA in situ)
- Por (cytochrome p450 oxidoreductase): (TS26, RNA in situ)
- Lhx1 (LIM homeobox protein 1): (TS23, RNA in situ)
- Lig1 (ligase I, DNA, ATP-dependent): (TS28, RNA in situ)
- Elavl1 (ELAV like RNA binding protein 1): (TS23, RNA in situ)
- Dpep1 (dipeptidase 1): (TS23, RNA in situ)
- Entpd5 (ectonucleoside triphosphate diphosphohydrolase 5): (TS23, RNA in situ)
- Dpf3 (double PHD fingers 3): (TS23, RNA in situ)
- Tes (testin LIM domain protein): (TS23, RNA in situ)
- Slc5a3 (solute carrier family 5 (inositol transporters), member 3): (TS26, RNA in situ)
- Ccnd1 (cyclin D1): (TS23, RNA in situ)
- Tpi1 (triosephosphate isomerase 1): (TS28, RNA in situ)
- Id3 (inhibitor of DNA binding 3): (TS23, RNA in situ)
- Ttc36 (tetratricopeptide repeat domain 36): (TS23, RNA in situ)
- Kcnj1 (potassium inwardly-rectifying channel, subfamily J, member 1): (TS28, RNA in situ)
- Slc13a3 (solute carrier family 13 (sodium-dependent dicarboxylate transporter), member 3): (TS28, RNA in situ)
- Hdc (histidine decarboxylase): (TS23, RNA in situ)
- Slc23a1 (solute carrier family 23 (nucleobase transporters), member 1): (TS23, RNA in situ)
- Coxfa4 (cytochrome c oxidase associated subunit FA4): (TS28, RNA in situ)
- Gsta4 (glutathione S-transferase, alpha 4): (TS26, RNA in situ)
- Heyl (hairy/enhancer-of-split related with YRPW motif-like): (TS23, RNA in situ); (TS25, RNA in situ) PMID:11044625
- Magi2 (membrane associated guanylate kinase, WW and PDZ domain containing 2): (TS23, RNA in situ)
- Ctsb (cathepsin B): (TS23, RNA in situ)
- Ttr (transthyretin): (TS23, RNA in situ)
- Cpb2 (carboxypeptidase B2): (TS23, RNA in situ)
- Nat8f1 (N-acetyltransferase 8 (GCN5-related) family member 1): (TS23, RNA in situ)
- Slc27a2 (solute carrier family 27 (fatty acid transporter), member 2): (TS23, RNA in situ)
- Fmo2 (flavin containing monooxygenase 2): (TS23, RNA in situ)
